Organism: Homo sapiens
Source: GeneSigDB
Tissue: Breast
Study organism: Human
Platform: Custom cDNA Array
Source paper: PMID 16322222, Table11

Genes (14):
SRPX, NFIL3, PROCR, CCL2, P4HA2, TNC, H2AC18, RNF10, ETV4, PLK2, LIMA1, FGF13, BDKRB2, DAB2

Signature: Breast_Mazurek05_15genes
Table 1. Differentially expressed genes found in both BT549ga1 25 A and BT549SE51
